Disease: folliculitis
Species: Homo sapiens
Database: Rat Genome Database disease ontology annotations
Description: Inflammation of follicles, primarily hair follicles.
Identifier: DOID:4409
Synonyms: Sycoses; Sycosis
Parent terms: is a dermatitis; is a hair disease
Child terms with annotated genes: Eosinophilic Pustular Folliculitis (1)
Evidence codes: IAGP association of genotype and phenotype

Genes annotated directly (1):
- IKZF1 (IKAROS family zinc finger 1): IAGP from ClinVar PMID:28492532

Further genes annotated to more specific terms (1):
CCL26
